Organism: Gallus gallus
Source: Gene Ontology annotations
Aspect: molecular function
Evidence codes: IEA electronic annotation

Genes annotated directly: enables, IEA (4):
A0A8V1A1B4 LOC395944 SCN4B SCN5A

GO term: voltage-gated sodium channel activity involved in cardiac muscle cell action potential
Enables the transmembrane transfer of a sodium ion by a voltage-gated channel through the plasma membrane of a cardiac muscle cell contributing to the depolarization phase of an action potential. A voltage-gated channel is a channel whose open state is dependent on the voltage across the membrane in which it is embedded.
Identifier: GO:0086006
Parent terms: is a voltage-gated sodium channel activity
